# Bronchial Spasm

Organism: Homo sapiens
Source: Harmonizome dataset CTD Gene-Disease Associations
Set type: disease
Association: gene-disease associations by manual literature curation
Measurement: association by literature curation

Genes (85):
- TNF (tumor necrosis factor)
- IL1B (interleukin 1 beta)
- IL10 (interleukin 10)
- MAPK1 (mitogen-activated protein kinase 1)
- IL6 (interleukin 6)
- NOS2 (nitric oxide synthase 2)
- REN (renin)
- MAPK3 (mitogen-activated protein kinase 3)
- CASP3 (caspase 3)
- CAT (catalase)
- IL4 (interleukin 4)
- MPO (myeloperoxidase)
- FOS (Fos proto-oncogene, AP-1 transcription factor subunit)
- CXCL8 (C-X-C motif chemokine ligand 8)
- BCL2 (BCL2 apoptosis regulator)
- TAC1 (tachykinin precursor 1)
- NFKBIA (NFKB inhibitor alpha)
- FAS (Fas cell surface death receptor)
- ADRB2 (adrenoceptor beta 2)
- ADRB1 (adrenoceptor beta 1)
- BAX (BCL2 associated X, apoptosis regulator)
- CCL2 (C-C motif chemokine ligand 2)
- NFKB1 (nuclear factor kappa B subunit 1)
- CCL3 (C-C motif chemokine ligand 3)
- IFNG (interferon gamma)
- NGF (nerve growth factor)
- CASP9 (caspase 9)
- CFLAR (CASP8 and FADD like apoptosis regulator)
- NPY (neuropeptide Y)
- JUN (Jun proto-oncogene, AP-1 transcription factor subunit)
- PARP1 (poly(ADP-ribose) polymerase 1)
- STAT3 (signal transducer and activator of transcription 3)
- PTGS2 (prostaglandin-endoperoxide synthase 2)
- IL2 (interleukin 2)
- PDE4B (phosphodiesterase 4B)
- TP53 (tumor protein p53)
- HMOX1 (heme oxygenase 1)
- PRKCD (protein kinase C delta)
- IL13 (interleukin 13)
- CREB1 (cAMP responsive element binding protein 1)
- AGT (angiotensinogen)
- ALB (albumin)
- AOC1 (amine oxidase copper containing 1)
- EGFR (epidermal growth factor receptor)
- HTR3A (5-hydroxytryptamine receptor 3A)
- CALCA (calcitonin related polypeptide alpha)
- CXCL1 (C-X-C motif chemokine ligand 1)
- SPP1 (secreted phosphoprotein 1)
- PRKCE (protein kinase C epsilon)
- RELA (RELA proto-oncogene, NF-kB subunit)
- PENK (proenkephalin)
- CLU (clusterin)
- VEGFA (vascular endothelial growth factor A)
- MCL1 (MCL1 apoptosis regulator, BCL2 family member)
- BCL2L1 (BCL2 like 1)
- CRH (corticotropin releasing hormone)
- SOD1 (superoxide dismutase 1)
- ABCB1 (ATP binding cassette subfamily B member 1)
- EGR1 (early growth response 1)
- IKBKB (inhibitor of nuclear factor kappa B kinase subunit beta)
- FOSL2 (FOS like 2, AP-1 transcription factor subunit)
- EDN1 (endothelin 1)
- IL12B (interleukin 12B)
- FN1 (fibronectin 1)
- CSF2 (colony stimulating factor 2)
- PMAIP1 (phorbol-12-myristate-13-acetate-induced protein 1)
- MAPK14 (mitogen-activated protein kinase 14)
- MMP9 (matrix metallopeptidase 9)
- HSF1 (heat shock transcription factor 1)
- ATP1A1 (ATPase Na+/K+ transporting subunit alpha 1)
- S100A4 (S100 calcium binding protein A4)
- TNFRSF1A (TNF receptor superfamily member 1A)
- CASP7 (caspase 7)
- CCND1 (cyclin D1)
- TRAF2 (TNF receptor associated factor 2)
- ADORA1 (adenosine A1 receptor)
- SOD2 (superoxide dismutase 2)
- H2AX (H2A.X variant histone)
- VCAM1 (vascular cell adhesion molecule 1)
- RB1 (RB transcriptional corepressor 1)
- GSTP1 (glutathione S-transferase pi 1)
- ITGA2 (integrin subunit alpha 2)
- ICAM1 (intercellular adhesion molecule 1)
- APAF1 (apoptotic peptidase activating factor 1)
- DUSP1 (dual specificity phosphatase 1)

Link: http://ctdbase.org/detail.go?type=disease&acc=MESH:D001986
